# down syndrome

Organism: Homo sapiens
Source: Harmonizome dataset DISEASES Text-mining Gene-Disease Association Evidence Scores
Set type: disease
Association: gene-disease associations from automated text-mining of biomedical literature
Measurement: association by text-mining

A chromosomal disease that is characterized by flat-looking facial features and weak muscle tone (hypotonia) in infancy and is caused by trisomy of all or a critical portion of chromosome 21 and is associated with intellectual disability. (Human Disease Ontology, DOID_14250)

Genes (548):
PAPPA, AFP, DYRK1A, RCAN1, DSCAM, SIM2, VPS26C, ETS2, APP, SOD2, PFKL, TTC3, DOP1B, SH3BGR, MAST4, ITSN1, CBS, P2RY8, MTRR, ZBTB21, SH3BGRL, CRELD1, SYNJ1, MTHFR, TMEM50B,
RCAN2, DYRK4, DBN1, KCNJ6, S100B, DSCR4, GET1, APOE, SLC5A3, MTR, WDR4, CBR1, CHAT, CRLF2, BACE2, RCAN3, PKNOX1, PIGP, FPR1, NDUFV3, DYRK3, HMGN1, RIPPLY3, GPX1, ADAM12,
RUNX1, GPX5, GPX4, GART, PSMG1, SULT2B1, NGF, GABPA, COL6A1, DYRK2, DYRK1B, ACHE, NFAT5, SLX9, MTRES1, RBM4B, SMIM11, MRPL39, DONSON, LINC01547, DSCR8, WDR20, CD79A, MAPT, PCP4,
PLD6, GATD3, PFKM, MX1, AGO2, MORC3, INHA, FMR1, OSCAR, BACE1, CCL4, USP25, SAMSN1, DNM1, YBEY, NUP93, MIRLET7C, SOD1, CABIN1, EPGN, PRDM15, PAPPA2, CAT, MECP2, COL6A2,
GRIK1, RBM11, PSG9, CCT8, RHD, CFAP410, HCST, REPS1, PSEN1, PHYHIP, CBR3, SNX27, BRWD1, UMODL1, TIAM1, ATP5F1A, PTER, CORO7, TMOD2, CLK3, CD33, DCXR, GATA1, SETD4, RTCB,
PDXK, EVA1C, C21orf58, BDNF, GAPDH, RABIF, BHMT, EPS15, NFATC1, ZRANB1, JAK2, PGF, ALPP, SNAPC3, STRIP1, STRIP2, MRPS18A, CHAF1B, U2AF1, DSCAML1, SUMO3, BCHE, DRAXIN, MRPL58, SIM1,
ALPG, KCNJ15, ALPL, SUMO2, IKZF1, AMPH, SH3GL2, MCM8, SH3GLB2, LAX1, PRMT2, OLIG2, ITGB3, UBB, AIRE, CST3, PFKP, SERP2, CD7, NRIP1, OLIG1, HLCS, PUS10, ACTG1, PCBP3,
PPIH, TPO, KCNF1, ACTB, MAP2, NRDC, SNAP25, NANS, ITGA2B, GATA2, GSR, SNU13, JAK3, OR1E1, CREB1, SYNGR2, MCM3AP, NCAM1, CTSB, POFUT2, TAGLN3, FABP7, RTL9, HSPA13, PAXBP1,
CD4, ETV6, SRPRB, CTH, NPDC1, ARHGAP25, ENO2, RGS7BP, CLEC3B, MAP3K7CL, AMELX, RHCE, EDNRB, SPANXA1, SPANXA2, PHB2, ENSA, CDK5, RAD54L2, NEFH, IFNAR1, CPA1, RRP1B, SGIP1, HPRT1,
CP, CLDN14, SLC19A1, PSG6, BTG3, CD34, FN1, NEFM, APCS, PCNT, GRM5, MUC13, OR5AC2, REST, LARS1, ABCG1, APEX2, EGR3, NETO2, IFNAR2, SMC1B, YWHAG, PDE9A, SYP, TG,
KIF17, CHODL, PRNP, TPTE, LGALS13, ETS1, GTF3A, MRPL13, ERP29, GSN, DLG2, VIP, PAX5, ZFPM1, AMELY, CD19, NFYA, NIT2, CLDN8, OTUB1, RSU1, RSPH1, SNORA29, KCNA3, MZF1,
TFB1M, KCNJ12, LEP, IL10RB, LIG3, FLT3, DYNLT3, PLA2G2A, GFAP, JAK1, INCA1, VSX1, ITGAL, MAP4, STMN2, KCNE1, CALB1, KYAT1, CHAF1A, TMPRSS15, HP, SP4, IMMT, CTRL, GABRR2,
C8A, HPR, CSTB, KDM2A, NAPG, BNIP1, MANF, ELOA, UXT, COQ7, DSE, LHCGR, SEPTIN5, CSH1, USP28, NOTCH1, PLXNC1, KCNN1, PTTG1IP, B3GAT1, RBM4, ARPP19, PARVA, EZH2, FGFR3,
FTCD, CSH2, TUBB1, TF, GATA5, SNCB, CMC4, ANAPC1, IFNGR2, TMEM131, MME, AMBP, DCC, MPO, CD48, SHMT2, PRDX6, CLIC6, GRIA1, TFDP3, UBA3, GCFC2, TP53, FANCL, IL2,
TTR, ETV3, PDE10A, PAX2, CD1B, DCK, GSK3B, C8B, KCNB2, JAM2, MESP1, STRBP, G6PD, PER1, ITGB2, QRSL1, RPL15, PICALM, SERPINE2, PDXP, HTR1A, CSNK1D, LDOC1, ERCC3, RNF7,
FMNL3, NBAS, SRSF4, MTHFD1, PRPS1, NF1, BCLAF1, CBFA2T3, USF1, CD36, PRG2, KCND2, NCR3, NFATC2, SYN1, PSTPIP2, SNX1, GLIS2, PGK1, PSEN2, HRK, TFAP4, SPAG5, VPS29, NCK2,
NEXN, L1CAM, CLTA, KIF21A, TMPRSS2, NDUFA1, NACA, TPH1, SRY, NADK, CASP3, ERLIN2, UBASH3A, APRT, ABHD16A, FCGR1BP, RABEP1, IFNA5, VDAC3, SLC12A7, SUPT20H, PHF1, DCAF7, CLIC2, GPC4,
PSMA5, SLC26A5, PHIP, CASZ1, DAPK3, ADAR, NR2E1, CGB7, MT4, CGB5, GRID2, TRAPPC10, VAC14, LHX8, AHSA1, COL18A1, LIMD1, GRIA4, ABCA7, PRDX3, DNAI2, EPHA1, RET, EGOT, CDK1,
ELANE, SCN2B, GP1BA, RBMS1, NKX1-1, NPAS4, HRH3, HRAS, MAGEA9, INS, MAGEA9B, MT3, HIPK3, PIGG, SCARB2, PBX1, SPOCK1, CGB3, CGB8, TSPY10, TSPY3, KCNE2, TAL1, CRADD, DST,
SPO11, SLC71A1, SPRY1, EIF3F, NDUFS1, SHH, GRIN2B, REG1A, LMLN, CALB2, LFNG, COL6A3, USP5, MTOR, IGF1, ST7, LAMA1, ALDH18A1, PARD3, ATP2B4, CALM3, CALM2, PDE6B, OR5K1, HBG2,
RELN, GAP43, NLGN2, MATR3, OR3A1, RIPK4, NAPA, CALM1, ERG, DNAJC6, JUN, SERPINA6, CDKL5, BACH1, FST, SEPTIN11, HBE1, GOSR2, TRH, ST18, TRAC, HUWE1, PRIM1, THPO, IGLL1,
XYLT2, FSIP1, NFYB, CXADR, CDA, GRB2, BLOC1S4, ALB, POMC, HEXIM1, SCARB1, IL1B, GABBR1, RND1, CST1, FAM3B, ATM, CHRNA1, DTNA, FCMR, UNC5A, NME1, RTN1
